# ZSCAN20 (zinc finger and SCAN domain containing 20)

Organism: Homo sapiens
Source: ChEA3 tissue library, breast
Content: genes co-expressed with the factor in samples of this tissue

Co-expressed genes (300):
GAPDHP23 DNAJB1P1 RPL29P25 SSTR5 DRD3 RP11-356C4.6 DMC1 ZNF555 DAGLB TMEM17 NPAP1P6 GNAT1 PEAK3 AC114814.2 OR7A18P FGFR3P1 DMRTB1 SHC1P1 AC093166.2 CICP7 RPSAP66 OR2P1P C10orf62 RPSAP34 RP11-345P4.11
CTD-2555K7.3 IZUMO1R IMP3P1 AC068831.12 POM121L10P U51561.1 AC138035.3 ACNATP RP5-998G20.1 GAPDHP21 KRT8P19 DUSP8P2 RP11-20P5.2 OR51S1 ACTL7B MTND2P17 RP11-548K12.7 ADAMTSL1 SPMAP1 DPEP3 AC097523.1 MRPS21P2 GAPDHP45 AC002523.1 KRT74
SLC25A36P1 RP4-562J12.1 NYX OR4A4P FGF6 ECM1P2 TAAR2 RP1-159M24.1 UGT2A2 SLC4A9 RP11-492D6.3 LY6L PHOX2B R3HDM4 OR10H1 CLRN2 CH507-236L23.5 AC062016.2 BMS1P8 PURA MARK2P17 IL17B GYG1P1 RP1-169K13.3 RP11-959I15.1
NUS1P3 RP11-29B11.5 OR4B1 GLUD1P3 RP11-351O2.2 RPL34P29 GGTA2P RP11-963H1.1 CAPZA3 UBBP3 AC013399.3 TAS1R2 CCN6 RP11-420L9.2 OR6J1 LA16C-60H5.7 IFNA10 OR2L1P AQP2 OR4G4P BCAR1P2 RP11-570J4.2 AC104131.1 SERPINA2 AC006130.4
GPR83 POU5F1P6 RP11-548K12.6 LGI3 SLAMF1 LHFPL1 SPATA31F2P IFNLR1 FATE1 OR10H2 AC111200.7 TNRC18P2 PLPP4 RP11-344N17.6 OR2K2 KRTAP4-5 TRBV24-1 ZAN PCDHGC5 GLTPD2 ALG1L15P NTSR2 KRT27 AF238378.7 RP11-417B4.3
RP11-6B19.3 OR2L2 RP13-672B3.5 CBFA2T2 POM121L4P RP11-810H18.1 AC006022.4 TMEM229A MAGEA10 KRTAP5-5 AC005722.4 TMEM235 CICP19 ASIC2 RP11-77K12.7 OR1A1 RP11-424C20.2 IGHVII-78-1 KRTAP10-3 RASGRP3 HIGD1AP14 RUFY3 RPL18AP16 MUC17 CTDP1
PDE4C CST13P MPC1L RP11-395C3.1 UBQLN4P2 RP11-116B19.2 TTBK1 CCDC27 KIR2DL2 OR4A42P MRGPRX3 HMGB3P7 SERPINH1P1 BCRP2 REG1B AC098828.3 ATOH7 OPN4 CDNF RP5-859M6.1 LCN9 KRT42P TOMM40L OR2T27 GRAMD4P6
VRTN RRP7A KRTAP4-1 AC104308.2 RBM8B TMEM97P1 LINC00933 MAG PROX2 CRLF2 SLC36A3 SALL4P6 MTCO1P52 BPIFB4 RPSAP15 HLA-J MTNR1B ADAD1 SSTR4 CAPN14 RIBC1 RP11-457I16.4 SFPQP1 DMRTA2 HMGN1P2
ULBP2 IL3 RP11-1360M22.2 CTD-2033A16.2 TEX55 IGKV2D-18 AC010240.3 RP11-24M17.5 FKBP11 ATP4A FAM135B NKX2-3 RAC1P1 RP11-407P15.1 CTD-2160D9.1 IMPG2 CTC-295J13.3 GAPDHP48 PGA5 GLT6D1 MS4A5 R3HDML RFKP2 ALG1L7P GLUD1P2
DUSP8P1 OR7A1P OR8G1 RP11-368P15.1 GTF2F2P1 TRIM24 CD2 DFFB C1orf141 OR2A7 RP11-404G16.2 NR1H3 HNRNPA1P39 GMEB1 AC004938.5 CHRM2 RP11-65J3.6 LIPM NDUFAF1 ZMYND15 AL022345.10 NF1P12 RP11-646I6.3 CDH12 DNAAF10
SIGLEC12 FOXL2 KIR2DP1 ZNF274 PTP4A1P3 SSX6P TMPRSS7 SMAD4 GOLGA2P4 RPP25L LL22NC03-80A10.6 MUC22 SSMEM1 FOXP3 SNX18P9 POU2F3 RP11-229M1.2 METTL6 FBXO36 GPR78 XKRX DENND1C PRAMEF15 PLA2G7 AF196972.4
AC005336.5 ZNF71 RPL3P3 NDUFB4P11 REXO1L6P GRIN2B RPL7AP71 AC104306.1 CPLX4 ZNF415 RP11-439M15.1 RHBDL2 RP11-15K19.2 PRSS36 ZBTB3 KCNT2 SCO1 MYLKP1 MTCO2P9 ZNF540 SPATA31E2P PBX4 DEF6 RP11-1109M24.13 NPM1P51
